Transcription factor: ZSCAN31 (zinc finger and SCAN domain containing 31)
Species: Homo sapiens
Database: ChEA3 tissue library, colon
Content: genes co-expressed with the factor in samples of this tissue

Co-expressed genes (300):
GRHL2, FPGT, SDHAF4, NUDT16L2P, PIBF1, METTL15, ATP23, FSAF1, SPRTN, RP11-849H4.2, PSTK, ZNF226, POMK, NPHP3-ACAD11, TBC1D31, METTL14, ZNF507, ISCA1, TMLHE, GTF2E1, KRT8, CACUL1, C1orf210, DCUN1D1, TSLIG1,
RP11-77K12.1, ANKMY1, PTPDC1, CCDC7, MFSD8, PSMD10, COPS5, CWC22, RP11-371E8.4, CCNT2, ALDH3A2, ERCC8, TTC33, POU2F1, TMEM187, CDKAL1, RAD51B, ATF1, RP11-80H5.5, SLC25A53, BRME1, SLC35E2A, RP11-244H3.4, SPA17, ZFP64,
DCAF6, ASCC1, SFXN5, PCTP, ERI2, RP11-1134I14.2, ZNF232, GATB, PDSS2, ATXN1, RETREG3, MMEL1, GJB7, PRSS3, OSGEPL1, INTS4, ABCC11, CEBPG, OXNAD1, CDH8, PEX13, MKRN2OS, PIGF, TIGD2, ARL6IP6,
IQSEC2, RP11-561C5.4, WDSUB1, RP4-613B23.5, BOLA3, AC141586.5, PEX14, METTL2A, TMEM143, ABHD13, RP11-449H3.3, ZNF687, ECD, H2BC7, ANAPC10, RP11-196G11.1, DOP1A, GARIN5A, AK8, ATP5MJ, LONRF3, SPTLC1, ALG9, DNAJC19, ST7L,
TTC17, LGALS3, EMC4, H4C5, DUS4L, DMAC1, MARCHF3, TMSB4XP4, NBR2, ORC3, MRFAP1L1, SOX30, RSBN1L, CAMTA1, RNF146, TAMM41, GCFC2, AIFM2, OSGIN1, DEPTOR, BFAR, OTUB1, GMCL1, MIX23, ZFR,
RIT1, ARID4B, HIBADH, STX8, EXOSC3, PIN1, ZNF606, GSS, STX17, SOCS4, STAM2, CAAP1, CISD1, NDUFC2-KCTD14, ARB2A, STPG1, ATP7A, CTD-2105E13.6, ETFRF1, PEDS1, CCDC159, SLC51B, TENT2, DDX20, RPS27L,
COMMD10, RNF14, RBKS, STK16, EFCAB11, SLC38A6, ABHD14B, MTHFD2L, CDPF1, PPP1R7, NDUFA12, BLOC1S4, ANO7L1, SUGT1, COX6C, ELF2, DR1, H4C8, SBDSP1, AC104532.2, PEX16, TATDN1, SYAP1, MAT2B, NDUFB5,
TRIP4, COA5, RP11-255H23.2, RPP25L, H2BC4, POLR2I, TTC5, ATP5PF, TRMT2B, GPATCH2L, NDUFA7, PTER, SPRYD4, RRM2B, BBS1, CYP39A1, PIK3R4, CCL15-CCL14, HACE1, PLRG1, PLPP6, RPL23AP82, ZNRF2, METAP1, DYNC2I1,
NVL, TMEM72, TSTD1, SMIM19, RABGAP1, KGD4, CTC-487M23.8, ARMCX5, TUBGCP5, DFFB, FAM162A, OGFOD1, RNF5, HAUS2, SDAD1, SMIM15, C10orf95, MPV17, FARS2, NDUFB6, DPP8, PKN2, TMEM134, UBR3, MRPL34,
IAH1, IMMP1L, CD160, SAMD12, SLC25A3, SIRT7, DNM3, F8A3, ZDHHC13, HIKESHI, ZNF658, ELP4, RBIS, FRRS1, TMEM183A, RP11-20I23.3, TMEM69, RP11-26J3.4, TMEM70, PIN4, C12orf43, RP1-34B20.21, SLC29A3, ZNHIT6, ZNG1F,
BTD, GRB7, SARNP, NDC1, MANSC1, MTERF1, POLE2, B3GNT8, GALT, TTC9C, NUPR1, H2BC18, NMNAT3, C2orf76, NAA16, ZNF576, LIPT1, DTNBP1, IFT74, ZNF691, PHOSPHO2, TBPL1, SDCCAG8, ZCCHC10, AGPS,
DNAJC15, PDCL3, LLPH, CDADC1, AC009237.8, DHRS4, C14orf93, DCAKD, TBP, GPR35, JSRP1, ZNF577, ACOT8, MRPL43, ALG6, SYNJ2BP-COX16, MIPEP, ALDH2, UFM1, LINS1, MRPL44, COMMD7, GLRX2, ZSWIM1, SPIDR
